GO term: transcription export complex 2
Species: Bos taurus
Database: Gene Ontology annotations
Description: A protein complex that couples SAGA-dependent gene expression to mRNA export at the inner side of the nuclear pore complex (NPC). The TREX-2 complex is tethered to the inner side of the NPC via the nucleoporins Nup1 and Nup60; in S. cerevisiae it contains Sac3p, Thp1p, Sem1, Sus1p and Cdc31p.
Identifier: GO:0070390
Synonyms: Sac3-Thp1-Sus1-Sem1-Cdc31 complex; TREX-2 complex
Parent terms: is a nuclear protein-containing complex
Aspect: cellular component
Evidence codes: IBA biological aspect of ancestor; IEA electronic annotation; ISS sequence or structural similarity

Genes annotated directly (5):
- CETN2 (centrin 2): part of, ISS; IEA
- CETN3 (centrin 3): part of, IEA
- ENY2 (ENY2 transcription and export complex 2 subunit): part of, ISS; IBA; IEA
- MCM3AP (minichromosome maintenance complex component 3 associated protein): part of, IBA; IEA
- PCID2 (PCI domain containing 2): part of, IEA; ISS; IBA
